Organism: Homo sapiens
Source: miEAA, NPInter mature

microRNAs (4):
hsa-miR-615-3p hsa-miR-589-3p hsa-miR-1226-3p hsa-miR-16-1-3p

microRNA set: HIST1H4B
